Organism: Homo sapiens
Source: ChEA3 tissue library, pancreas
Content: genes co-expressed with the factor in samples of this tissue

Co-expressed genes (300):
ZNF512B, ATXN7L3, MEGF8, PRKCSH, LLGL1, MMP15, SCAP, SMO, BAG6, ZC3H7B, MLLT1, HYAL2, ZNF219, PPP1R26, MAN2B1, MOGS, ADCY6, TCF3, TSPAN14, PBX2, EXOC7, IFT140, PLCG1, CAMSAP3, TRPC4AP,
CASKIN2, AKT1, ZNF282, MED22, EPHB4, FZD2, ZNF687, DLG5, SMARCD1, ARHGAP39, TAB1, PIK3R2, MEX3D, PRAG1, DBN1, CADM4, FGFR4, CUL7, TBC1D16, CD276, AGRN, PTBP1, HSPG2, WIZ, BCR,
AP1B1, TMEM94, NYNRIN, LAMB2, KHSRP, AMOTL2, UPF1, GTF3C2, RNF44, RAB43, AJUBA, MAML1, ZNF768, CHERP, CCDC85C, ZMYM3, RNF40, ZNF703, FBXL19, INPPL1, ZBTB12, SREBF2, TMEM250, ADAMTS7, SPTAN1,
HIC2, NHSL3, CCDC120, CARD10, MARCKSL1, PIP4K2B, SPINDOC, RPAP1, KIF7, FOXA1, ZNF574, ABL1, TMEM129, MED16, SCAMP4, STRN4, NDST1, ZBTB42, TMEM132A, CRAMP1, ZNF74, BCAM, RXRA, GMEB2, TNFRSF10B,
GPS1, SPHK2, TLE1P1, TRAF4, ARHGEF18, ERF, TET3, SIX5, PRRC2A, ILF3, GPRC5C, RTN4R, EHMT2, ZNF496, USP19, DVL3, NR2F6, IGSF3, TGIF2, SHANK2, LAMA5, RBM10, MOV10, MEX3A, CGN,
NECTIN2, CBX2, RAVER1, MIDN, AP2A1, KRT8, SOX13, ZNF646, EPHA1, IRS1, SEPTIN8, AC104131.1, FRAS1, ALG12, PRMT2IP, NCKAP5L, CDH3, LAMB1, HEPH, SCAF1, FAM171A2, TMEM184B, FLOT2, ARID3A, PRR12,
LRRN1, SELENON, MVB12B, EMID1, QSOX1, SBK1, USP5, MAZ, KCTD17, SOX12, MBD3, ZNF48, PHETA1, PCDHB2, EDC4, PPP2R1A, RPTOR, WDR24, PRR5-ARHGAP8, PTPRF, CRTC1, ECE1, ANKS1A, SHF, PTPN23,
FZD7, COL4A5, TRIOBP, HCFC1, HNRNPUL1, LRRC41, LASP1, TOP3B, CCDC97, LDB1, CTB-50L17.10, CPNE1, CELSR1, PTPRS, RNF123, DTX4, SH3GL1, TTYH3, EEF2, DDAH2, GATA4, BCL7A, LIMK1, PCBP4, MEN1,
ZBED1, DVL2, MN1, RNF31, NELFB, MED24, FRMD4A, KIAA0930, TOB2, ULK1, FASN, PEX14, MAPK7, ACSF2, SUFU, BTBD2, ZNF710, SEMA6C, KCTD15, HNRNPA0, ITPK1, SEMA4C, SMG5, ARHGEF19, TCN2,
NACC1, CCAR2, MICALL1, CIC, PTK7, IGDCC4, SH3BP5L, SSC4D, SAMD1, GPR161, RBM15B, SH3BP1, RP11-958N24.1, FLII, RCC2, KDM2B, PLEKHG6, MED25, RPRM, WNK2, FBRSL1, ZBTB45, PSMD3, IGF2BP1, UBQLN4,
ROR2, RFX1, MGAT3, ANKRD52, CLSTN3, POLD1, SMPD4, OBSL1, CICP16, ZNF532, FGFRL1, NOTCH1, VAV2, HACL2, MED12, PALM, PKP2, CHD4, RFNG, B4GALT2, SMARCA4, PGAP6, DHCR24, CARM1, RP5-1187M17.10,
ANKS6, QARS, TRIM28, CAPN1, ARHGEF17, SF3A2, PLCD1, POLG, PPP5C, SETD1A, DCAF7, SHROOM3, TYRO3, RANBP3, PELP1, NOTCH3, INTS1, KDM5B, ZNF358, KLHL25, GPC4, CNN2, TBC1D10B, PHGDH, FKBP10

Transcription factor: PATZ1 (POZ/BTB and AT hook containing zinc finger 1)
